Set: Dyslexia
Species: Homo sapiens
Database: Enrichr library Jensen DISEASES
Set type: genes associated with a disease
Resource: http://diseases.jensenlab.org/

Genes (36):
- ACOT13 (acyl-CoA thioesterase 13)
- GNPTG (N-acetylglucosamine-1-phosphate transferase subunit gamma)
- KIAA0319L (KIAA0319 like)
- DCDC1 (doublecortin domain containing 1)
- DCDC2 (doublecortin domain containing 2)
- DNAAF4 (dynein axonemal assembly factor 4)
- RIPOR2 (RHO family interacting cell polarization regulator 2)
- SEMA4F (ssemaphorin 4F)
- CMIP (c-Maf inducing protein)
- KIAA0319 (KIAA0319)
- ARL17B (ARF like GTPase 17B)
- TDP2 (tyrosyl-DNA phosphodiesterase 2)
- PLA2G4B (phospholipase A2 group IVB)
- FOXP2 (forkhead box P2)
- PCSK6 (proprotein convertase subtilisin/kexin type 6)
- ZNF280D (zinc finger protein 280D)
- DOCK4 (dedicator of cytokinesis 4)
- ATP2C2 (ATPase secretory pathway Ca2+ transporting 2)
- NAGPA (N-acetylglucosamine-1-phosphodiester alpha-N-acetylglucosaminidase)
- ZNF737 (zinc finger protein 737)
- CNTNAP2 (contactin associated protein 2)
- ARL17A (ARF like GTPase 17A)
- DIP2A (DIP2 acetate--CoA ligase A)
- LINC-PINT (long independently transcribed non-coding RNA, p53 induced transcript)
- PSEN1 (presenilin 1)
- SLITRK2 (SLIT and NTRK like family member 2)
- KAAG1 (kidney associated DCDC2 antisense RNA 1)
- PRMT2 (protein arginine methyltransferase 2)
- DNAAF2 (dynein axonemal assembly factor 2)
- ROBO1 (roundabout guidance receptor 1)
- CNTNAP5 (contactin associated protein family member 5)
- GCFC2 (GC-rich sequence DNA-binding factor 2)
- ELP1 (elongator acetyltransferase complex subunit 1)
- MRPL19 (mitochondrial ribosomal protein L19)
- EP300 (EP300 lysine acetyltransferase)
- FMR1-AS1 (FMR1 antisense RNA 1)
